Organism: Canis lupus familiaris
Source: Gene Ontology annotations
Aspect: biological process
Evidence codes: IBA biological aspect of ancestor; IEA electronic annotation

Genes annotated directly (4):
- LOC100684432 (succinate dehydrogenase assembly factor 1, mitochondrial-like): involved in, IEA; IBA
- SDHAF1 (succinate dehydrogenase complex assembly factor 1): involved in, IEA; IBA
- SDHAF2 (succinate dehydrogenase complex assembly factor 2): involved in, IBA; IEA
- SDHAF4 (succinate dehydrogenase complex assembly factor 4): involved in, IBA; IEA

GO term: mitochondrial respiratory chain complex II assembly
The aggregation, arrangement and bonding together of a set of components to form respiratory chain complex II, in the mitochondrial inner membrane.
Identifier: GO:0034553
Parent terms: is a mitochondrial respiratory chain complex assembly; is a respiratory chain complex II assembly
